Organism: Mus musculus
Source: Rat Genome Database disease ontology annotations (part 2 of 2)
Evidence codes: IAGP association of genotype and phenotype; IDA direct assay; IEP expression pattern; IMP mutant phenotype; ISO sequence orthology

Genes annotated directly, continued:
- Irf1: ISO PMID:10225979 | susceptibility, ISO PMID:16961714
- Irf3: IMP PMID:20673978
- Itgam: ISO from ClinVar PMID:16199547
- Itgb2: ISO from ClinVar PMID:28492532
- Itgb3: ISO PMID:17556058
- Itgb6: IAGP from MouseDO
- Itpr1: ISO PMID:21777465
- Kbtbd13: ISO from ClinVar PMID:28492532
- Kcnh1: ISO from ClinVar PMID:28492532
- Kcnq1: ISO from ClinVar PMID:10560595
- Kcnq2: ISO from ClinVar PMID:25741868
- Kcnq3: ISO from ClinVar PMID:28492532
- Kcnt1: ISO from ClinVar PMID:28492532
- Kdr: IMP PMID:20921519; ISO PMID:17651148
- Kif1a: ISO from ClinVar PMID:25741868
- Kif3a: IEP PMID:21912604; ISO from CTD PMID:21912604; ISO PMID:21912604 | susceptibility, ISO PMID:21912604
- Kit: ISO from ClinVar PMID:25741868
- Klhl40: ISO from ClinVar PMID:25741868
- Kmt2d: ISO from ClinVar PMID:21671394
- Krt19 (keratin 19): ISO from CTD PMID:15478392
- Lama2: ISO from ClinVar PMID:25741868
- Ldlr: ISO from ClinVar PMID:20145306
- Lep: ISO PMID:19705789
- Lgals3: treatment, ISO PMID:16424226
- Lias: ISO from ClinVar PMID:17576681
- Lig4: ISO from ClinVar PMID:11779494
- Lmna (lamin A): ISO from ClinVar PMID:10580070
- Lrba: ISO from ClinVar PMID:28492532
- Lrrc32: ISO PMID:37614425
- Lta: ISO PMID:17536219 | susceptibility, ISO PMID:15969671; ISO PMID:18947013
- Lta4h: ISO PMID:12765316; ISO PMID:15715933
- Ltc4s: ISO PMID:10970818; ISO PMID:12765316; ISO PMID:19080797; 1 more | onset, ISO PMID:12063521; ISO PMID:19080532 | treatment, ISO PMID:12360108; ISO PMID:12816731; ISO PMID:17097040; 1 more
- Lyst: ISO from ClinVar PMID:28492532
- Lztr1: ISO from ClinVar PMID:24362817
- Lzts1: ISO from ClinVar PMID:28492532
- Man1b1: ISO from ClinVar PMID:24566669
- Man2b1 (mannosidase 2, alpha B1): ISO from ClinVar PMID:28492532
- Map2k2: ISO from ClinVar PMID:22753777
- Mat1a: ISO from ClinVar PMID:28492532
- Mbl2: ISO PMID:22512728 | susceptibility, ISO PMID:22674410
- Med12: ISO from ClinVar PMID:28492532
- Mefv: ISO from ClinVar PMID:10090880 | susceptibility, ISO PMID:18219832
- Mif: IMP PMID:17373669; ISO PMID:16455830; ISO PMID:19317738; 1 more | severity, ISO PMID:16186482
- Mlh1: ISO from ClinVar PMID:25741868
- Mmp10: ISO from CTD PMID:16926187
- Mmp1b: ISO from CTD PMID:24469321
- Mmp9: ISO from CTD PMID:11742282; ISO PMID:16191269; ISO PMID:19361849; 3 more
- Mogs: ISO from ClinVar PMID:25741868
- Mpo (myeloperoxidase): ISO PMID:10731862; ISO from ClinVar PMID:15108282 | susceptibility, ISO PMID:19544176
- Mrpl3 (mitochondrial ribosomal protein L3): ISO from ClinVar PMID:28492532
- Mrtfa: ISO from ClinVar PMID:28492532
- Ms4a2: ISO PMID:8817330 | susceptibility, ISO PMID:19218813; ISO PMID:19862939; ISO PMID:21320344
- Msh3: ISO from ClinVar PMID:25741868
- Msh6: ISO from ClinVar PMID:28492532
- mt-Atp6: ISO from ClinVar PMID:25741868
- mt-Co1: ISO from ClinVar PMID:15647368
- mt-Rnr1: ISO from ClinVar PMID:24033266
- mt-Ta: ISO from ClinVar PMID:16476954
- mt-Te: ISO from ClinVar PMID:28027978
- mt-Tw: ISO from ClinVar PMID:31965079
- Mthfr: ISO PMID:20456312
- Muc1: ISO PMID:11802251
- Muc2: IEP PMID:14594655; ISO PMID:11062147
- Muc5ac: IEP PMID:14594655; IEP PMID:21780541; ISO PMID:17590487; 1 more | treatment, IDA PMID:21549818
- Muc5b: IEP PMID:11587997; ISO PMID:11802783
- Myb: ISO from CTD PMID:19198610
- Myd88: ameliorates, IMP PMID:26882889
- Myh6: ISO from ClinVar PMID:25741868
- Mylk: ISO PMID:17472811; ISO from ClinVar PMID:25741868 | severity, ISO PMID:17266121
- Myo1e: ISO from ClinVar PMID:28492532
- Nat1: ISO from CTD PMID:31809667
- Nat2: ISO PMID:20602614 | susceptibility, ISO PMID:16924569
- Neb: ISO from ClinVar PMID:25205138
- Nexmif: ISO from ClinVar PMID:25741868
- Nf1: ISO from ClinVar PMID:10712197
- Nfe2l2: severity, ISO PMID:21514635
- Ngf: IEP PMID:17497413; IEP PMID:32570040; ISO PMID:11737043; 1 more | severity, ISO PMID:17164945
- Ngfr: IMP PMID:12540484; IMP PMID:16603479
- Nhlrc1: ISO from ClinVar PMID:12958597
- Nlrc4: ISO from ClinVar PMID:28492532
- Nlrp12 (NLR family, pyrin domain containing 12): ISO from ClinVar PMID:28492532
- Nlrp3: ISO from ClinVar PMID:11687797
- Nod1 (nucleotide-binding oligomerization domain containing 1): ISO PMID:15718249; ISO PMID:15990792; ISO PMID:19968634; 1 more | susceptibility, ISO PMID:16918516; ISO PMID:30874883
- Nod2: IDA PMID:21051079; ISO from ClinVar PMID:11385576 | susceptibility, ISO PMID:16008671
- Nos1 (nitric oxide synthase 1, neuronal): ISO PMID:10833424 | susceptibility, ISO PMID:14767694; ISO PMID:20609134
- Nos2: ISO PMID:11028658; ISO PMID:16540403; ISO PMID:18254476; 6 more | disease progression, IEP PMID:17161822 | severity, IMP PMID:20841959; ISO PMID:17189532 | susceptibility, ISO PMID:17177683
- Nos3: susceptibility, ISO PMID:16081038; ISO PMID:16837812; ISO PMID:18486767
- Npr2: ISO from ClinVar PMID:28492532
- Nps (neuropeptide S): ISO PMID:28463995
- Npsr1: ISO PMID:15073379; ISO from CTD PMID:15710598; ISO PMID:15710598; 7 more | severity, ISO PMID:23372674; ISO PMID:24239856 | susceptibility, ISO PMID:15764725
- Npy: ISO from CTD PMID:9731035
- Nqo1: ISO PMID:19027876; ISO from CTD PMID:20049212 | susceptibility, ISO PMID:19591959
- Nr3c1: ISO PMID:15295049; ISO PMID:18396779; ISO PMID:28297812 | severity, ISO PMID:18799869 | susceptibility, ISO PMID:21113676 | treatment, ISO PMID:20727335
- Nrxn1: ISO from ClinVar PMID:25741868
- Nsd2: ISO from ClinVar PMID:25741868
- Ntf3: IEP PMID:17497413; ISO PMID:11737043
- Ntf5: IEP PMID:17497413
- Ntrk1: IMP PMID:20934630; ISO PMID:16708804; ISO from ClinVar PMID:25741868
- Opa3: ISO from ClinVar PMID:25741868
- Ormdl3: ISO from CTD PMID:21150878; ISO PMID:21150878; ISO PMID:22732088 | disease progression, ISO PMID:37877592
- P2ry12: IMP PMID:19822647; ISO PMID:22010907
- Pacs1: ISO from ClinVar PMID:28492532
- Parp1: IMP PMID:12594058; ISO from CTD PMID:18261157; ISO PMID:26205779 | treatment, IMP PMID:26205779
- Pcdh1: ISO PMID:19729670; ISO PMID:23050600 | exacerbates, ISO PMID:26227965
- Pdcd1: treatment, IMP PMID:26378990
- Pde4b: ISO from CTD PMID:21912604
- Pde4d (phosphodiesterase 4D, cAMP specific): ISO from CTD PMID:19426955 | susceptibility, ISO PMID:19426955
- Pdgfb: IEP PMID:21216974; ISO PMID:21216974
- Pdgfra: ISO from ClinVar PMID:25741868
- Pgd: IEP PMID:32570040
- Pgf: IMP PMID:22268141
- Phf11d: ISO PMID:20717939 | severity, ISO PMID:12754510 | susceptibility, ISO PMID:19672052
- Phip: ISO from ClinVar PMID:16199547
- Pid1: ISO PMID:34087431
- Pik3cd: ISO from ClinVar PMID:25741868
- Pik3cg (phosphatidylinositol-4,5-bisphosphate 3-kinase catalytic subunit gamma): IMP PMID:18754810
- Pik3r2 (phosphoinositide-3-kinase regulatory subunit 2): ISO from ClinVar PMID:28492532
- Pin1: IMP PMID:18188456
- Pla2g4a: ISO PMID:15557087
- Pla2g7 (phospholipase A2, group VII (platelet-activating factor acetylhydrolase, plasma)): ISO from CTD PMID:10733466; ISO PMID:10733466
- Plau: ISO PMID:18519237; ISO from CTD PMID:21912604
- Plcb1: ISO from ClinVar PMID:25741868
- Plcg2 (phospholipase C, gamma 2): ISO from ClinVar PMID:25741868
- Plekhg5: ISO from ClinVar PMID:28492532
- Pnpo: ISO from ClinVar PMID:17216302
- Pold1: ISO from ClinVar PMID:25741868
- Pole: ISO from ClinVar PMID:24033266
- Polr3h: ISO from ClinVar PMID:25741868
- Ppp2ca: ISO from CTD PMID:22205926
- Prdm16: ISO from ClinVar PMID:24033266
- Prf1: IMP PMID:22250087; ISO PMID:21426642
- Prg2: ISO PMID:22022864 | disease progression, ISO PMID:24450586 | severity, ISO PMID:16982448
- Prkar1a: ISO from ClinVar PMID:25741868
- Prmt1: ISO PMID:20423833
- Prmt2: ISO PMID:20423833
- Prmt3: ISO PMID:20423833
- Prmt5: ISO PMID:20423833
- Prnp: ISO PMID:19910028
- Proc: treatment, ISO PMID:26381519
- Prol1: ISO from CTD; ISO from OMIM; ISO from ClinVar PMID:28492532
- Prx (periaxin): ISO from ClinVar PMID:28492532
- Psmg2: ISO from ClinVar PMID:28492532
- Pstpip1: ISO from ClinVar PMID:25741868
- Ptch1: ISO from ClinVar PMID:16301862
- Pten: ISO from CTD PMID:17982072
- Ptgdr: ISO from ClinVar PMID:25741868 | susceptibility, ISO from OMIM; ISO PMID:17538632 | treatment, ISO PMID:21307858
- Ptgdr2: IMP PMID:18757520; ISO PMID:19392992; ISO from CTD PMID:27103662 | severity, ISO PMID:27079298 | treatment, IEP PMID:28669561; ISO PMID:27503237
- Ptger2: ISO PMID:37779537 | treatment, IDA PMID:34322123
- Ptger3: treatment, ISO PMID:23221044
- Ptgs2: IEP PMID:19878559; IMP PMID:19342146; ISO PMID:18097056; 1 more | severity, ISO PMID:18489027 | susceptibility, ISO PMID:15316498; ISO PMID:17573729
- Rad50: ISO from CTD PMID:24241537
- Rbm20 (RNA binding motif protein 20): ISO from ClinVar PMID:19712804
- Rhoa (ras homolog family member A): ISO PMID:18391481
- Rims1: ISO from ClinVar PMID:28492532
- Rlim: ISO from ClinVar PMID:25741868
- Rnase2a: ISO from CTD PMID:12153692
- Rps20: ISO from ClinVar PMID:17576681
- Runx1: ISO PMID:21803869
- Runx3: IAGP from MouseDO
- Ryr1: ISO from ClinVar PMID:25741868
- Samd9l: ISO from ClinVar PMID:28492532
- Scgb1a1: ISO PMID:12921604; ISO PMID:15467329 | susceptibility, ISO PMID:21255142
- Scgb3a2: IDA PMID:16456148; IEP PMID:15531759; ISO from CTD; 2 more | severity, ISO PMID:18089940 | susceptibility, ISO from OMIM; ISO PMID:11813133
- Scn10a: ISO from ClinVar PMID:28492532
- Scn11a: ISO from ClinVar PMID:25741868
- Scn2a: ISO from ClinVar PMID:12620097
- Scn4a: ISO from ClinVar PMID:1310898
- Scn5a: ISO from ClinVar PMID:20129283
- Scn9a: ISO from ClinVar PMID:28492532
- Scnn1b: ISO from ClinVar PMID:25741868
- Sell (selectin, lymphocyte): IMP PMID:21437035; IMP PMID:21515793
- Serpine1: ISO PMID:18594148 | severity, ISO PMID:19703828 | susceptibility, ISO PMID:19063817
- Serpine2: susceptibility, ISO PMID:21436250
- Sftpa1: IEP PMID:18926058; ISO PMID:15816355; ISO PMID:16629790; 1 more
- Sftpb: IEP PMID:11472974; IEP PMID:18926058; ISO PMID:15816355; 1 more
- Sftpc: IEP PMID:11472974; ISO PMID:16629790 | susceptibility, ISO PMID:19910179
- Sftpd (surfactant associated protein D): IEP PMID:11472974; ISO PMID:16629790; ISO PMID:16839409; 2 more
- Slc11a1: IAGP PMID:12847242
- Slc12a6: ISO from ClinVar PMID:25741868
- Slc18a3: ISO PMID:17328924
- Slc22a1: ISO PMID:17328924
- Slc22a5: ISO from ClinVar PMID:15714519
- Slc2a1: ISO from ClinVar PMID:25741868
- Slc2a10: ISO from ClinVar PMID:17935213
- Slc39a13: ISO from ClinVar PMID:28492532
- Slc52a3: ISO from ClinVar PMID:21512156
- Slc5a7 (solute carrier family 5 (choline transporter), member 7): ISO PMID:17328924
- Slc6a4: susceptibility, ISO PMID:19806585
- Slx4: ISO from ClinVar PMID:21240277
- Smarca2: ISO from ClinVar PMID:25533962
- Socs1: ISO PMID:19968634
- Sod1: ISO from CTD PMID:22867017
- Sod2: ISO PMID:15743779; ISO from CTD PMID:28208751
- Spata7: ISO from ClinVar PMID:25741868
- Spg11: ISO from ClinVar PMID:26467025
- Spink5: ISO PMID:15005725; ISO PMID:19534795
- Spop: ISO from ClinVar PMID:25741868
- Sprr2b: ISO from CTD PMID:21912604
- Stag2: ISO from ClinVar PMID:28492532
- Stat1: ISO from ClinVar PMID:28492532
- Stat4: ISO from CTD PMID:28807506 | treatment, ISO PMID:18211752
- Stat6 (signal transducer and activator of transcription 6): ISO PMID:19087723 | treatment, ISO PMID:16083555
- Stk11: ISO from ClinVar PMID:24033266
- Synj1: ISO from ClinVar PMID:28492532
- Szt2: ISO from ClinVar PMID:25741868
- Tab1: ISO PMID:19968634
- Tac1: ISO PMID:11031342
- Tacr1: ISO PMID:16409782; ISO PMID:17392578; ISO PMID:8240667
- Tacr2: ISO PMID:19880429; ISO PMID:20175803
- Taok1: ISO from ClinVar PMID:25741868
- Tap1: susceptibility, ISO PMID:12640628
- Tbx1: ISO from ClinVar PMID:28492532
- Tbx21: IAGP from MouseDO; ISO from CTD PMID:15806396; ISO PMID:16626511 | treatment, ISO PMID:16635408; ISO PMID:18186587; ISO PMID:20175803; 1 more
- Tbxa2r: ISO from GAD PMID:15118671 | severity, ISO PMID:15805995 | susceptibility, ISO PMID:12000493
- Tert: ISO from ClinVar PMID:25741868
- Tgfb1: IEP PMID:20485865; IMP PMID:19620629; ISO from CTD PMID:16365456; 6 more | onset, ISO PMID:17673695
- Tgfbr1: ISO from ClinVar PMID:25741868
- Tgfbr2: ISO from ClinVar PMID:21270064
- Thbd (thrombomodulin): ISO PMID:20709825
- Thsd4: treatment, ISO PMID:32119686
- Timd4: susceptibility, ISO PMID:19392790; ISO PMID:20727045
- Timp3: ISO from CTD PMID:16926187
- Tlk2: ISO from ClinVar PMID:28492532
- Tlr1: susceptibility, ISO PMID:18547625
- Tlr2: IEP PMID:18202345; IMP PMID:18787777; ISO PMID:19148143 | severity, ISO PMID:22402138 | susceptibility, ISO PMID:19096003; ISO PMID:20685742; ISO PMID:20815312
- Tlr3: IMP PMID:17610940; ISO PMID:17434873; ISO PMID:21129050; 1 more
- Tlr4: IDA PMID:20628601; IMP PMID:19330007; ISO PMID:19067129; 1 more | severity, ISO PMID:16266379 | susceptibility, ISO PMID:15356557
- Tlr6 (toll-like receptor 6): susceptibility, ISO PMID:15266299; ISO PMID:18547625
- Tlr7 (toll-like receptor 7): sexual dimorphism, ISO PMID:18682521
- Tlr8: sexual dimorphism, ISO PMID:18682521
- Tlr9: IMP PMID:20016192 | severity, ISO PMID:20072849 | susceptibility, ISO PMID:18312481
- Tnc: IMP PMID:17125141; ISO from CTD PMID:16115819; ISO PMID:16115819; 2 more | susceptibility, ISO PMID:18305139
- Tnf: IMP PMID:16393274; ISO from CTD PMID:12356572; ISO from ClinVar PMID:12759288; 6 more | susceptibility, ISO from OMIM; ISO PMID:19196817
- Tnfrsf13b: ISO from ClinVar PMID:16007086
- Tnfrsf1a: IEP PMID:20484920; ISO from ClinVar PMID:16508982
- Tnip1: ISO from CTD PMID:24453940
- Trnt1: ISO from ClinVar PMID:28492532
- Trpa1: IEP PMID:33873095; ISO from CTD PMID:19458046; ISO PMID:27236325 | treatment, IEP PMID:35928613; IMP PMID:30440113; IMP PMID:32570040; 1 more
- Trpm8: ISO PMID:27236325
- Trpv1: treatment, IEP PMID:35928613
- Tslp: IEP PMID:18757241; ISO from CTD PMID:21804549; ISO PMID:26999524; 1 more | susceptibility, ISO PMID:21804548
- Tspear: ISO from ClinVar PMID:22678063
- Ttc19: ISO from ClinVar PMID:25741868
- Ucn: ISO PMID:16427607
- Ugp2: ISO from ClinVar PMID:25741868
- Unc80: ISO from ClinVar PMID:28492532
- Ung: ISO from ClinVar PMID:17029639
- Ush1c: ISO from ClinVar PMID:10973247
- Uts2: ISO PMID:17045018
- Vdr: ISO PMID:15282200; ISO PMID:19622139; ISO PMID:21103062 | severity, ISO PMID:24007655 | susceptibility, ISO PMID:31541492; ISO PMID:36839181
- Vegfa: ISO from CTD PMID:11907124; ISO PMID:19178538
- Vip: IDA PMID:16782752; ISO PMID:21419198
- Vps13b: ISO from ClinVar PMID:28492532
- Wdr19 (WD repeat domain 19): ISO from ClinVar PMID:23683095
- Wdr36: ISO from CTD PMID:19198610
- Whrn: ISO from ClinVar PMID:21569298
- Wwox: ISO from ClinVar PMID:28492532
- Zpbp2: IEP PMID:29709669; ISO PMID:19732864; ISO PMID:22626592; 1 more | sexual dimorphism, ISO PMID:26671913

Genes annotated directly: ISO from ClinVar (47):
- Ankrd11 (ankyrin repeat domain 11)
- Apc (APC, WNT signaling pathway regulator)
- Arid1a (AT-rich interaction domain 1A)
- Arid1b (AT-rich interaction domain 1B)
- Arid2 (AT-rich interaction domain 2)
- Atp2b1 (ATPase, Ca++ transporting, plasma membrane 1)
- Bptf (bromodomain PHD finger transcription factor)
- Brwd3 (bromodomain and WD repeat domain containing 3)
- Cachd1 (cache domain containing 1)
- Cacna1d (calcium channel, voltage-dependent, L type, alpha 1D subunit)
- Camk2b (calcium/calmodulin-dependent protein kinase II, beta)
- Champ1 (chromosome alignment maintaining phosphoprotein 1)
- Cic (capicua transcriptional repressor)
- Crebbp (CREB binding protein)
- Ctcf (CCCTC-binding factor)
- Dscam (DS cell adhesion molecule)
- Elp2 (elongator acetyltransferase complex subunit 2)
- Ep300 (E1A binding protein p300)
- Fbxw11 (F-box and WD-40 domain protein 11)
- Fgfr1 (fibroblast growth factor receptor 1)
- Fkbp5 (FK506 binding protein 5)
- Frmpd4 (FERM and PDZ domain containing 4)
- Gm14569 (predicted gene 14569)
- Grin2b (glutamate receptor, ionotropic, NMDA2B (epsilon 2))
- Hecw2 (HECT, C2 and WW domain containing E3 ubiquitin protein ligase 2)
- Hnrnpu (heterogeneous nuclear ribonucleoprotein U)
- Hspb1 (heat shock protein family B (small) member 1)
- Hydin (HYDIN, axonemal central pair apparatus protein)
- Il1rapl1 (interleukin 1 receptor accessory protein-like 1)
- Kmt5b (lysine methyltransferase 5B)
- Ltbp4 (latent transforming growth factor beta binding protein 4)
- Magel2 (MAGE family member L2)
- Matr3 (matrin 3)
- mt-Nd4 (NADH dehydrogenase 4, mitochondrial)
- Ophn1 (oligophrenin 1)
- Pnkp (polynucleotide kinase 3'- phosphatase)
- Pomt2 (protein-O-mannosyltransferase 2)
- Sash3 (SAM and SH3 domain containing 3)
- Scaf1 (SR-related CTD-associated factor 1)
- Shank3 (SH3 and multiple ankyrin repeat domains 3)
- Slc34a3 (solute carrier family 34 (sodium phosphate), member 3)
- Stt3a (STT3, subunit of the oligosaccharyltransferase complex, homolog A (S. cerevisiae))
- Topors (topoisomerase I binding, arginine/serine-rich)
- Tubb5 (tubulin, beta 5 class I)
- Ube2a (ubiquitin-conjugating enzyme E2A)
- Wdr81 (WD repeat domain 81)
- Zeb2 (zinc finger E-box binding homeobox 2)

Shown not to apply (49):
- Abo : no association, ISO PMID:19771478
- Adam33 : no association, ISO PMID:16893396
- Alox5 : no association, ISO PMID:12911785; ISO PMID:20128419
- Alox5ap : no association, ISO PMID:12911785; ISO PMID:15784112; ISO PMID:20128419
- Ccr5 : no association, ISO PMID:23454776
- Cd14 : no association, ISO PMID:15741437
- Chia1 : no association, ISO PMID:20226308
- Cma1 : no association, ISO PMID:15248847
- Ctla4 : no association, ISO PMID:16926542
- Cx3cr1 : no association, ISO PMID:17505143
- Cyp2r1 : no association, ISO PMID:21810276
- Cysltr1 : no association, ISO PMID:16771777; ISO PMID:16776674
- Dpp10 : no association, ISO PMID:19672052
- Elp1 : no association, ISO PMID:12774215
- Gc : no association, ISO PMID:24745702
- Glcci1 : no association, ISO PMID:24131825
- Gstp1 : no association, ISO PMID:16176403
- H2-Ab1 : no association, ISO PMID:23331206
- H2-Eb1 : no association, ISO PMID:23331206
- Hnmt : no association, ISO PMID:15693910; ISO PMID:16205835; ISO PMID:17651147
- Il13 : no association, ISO PMID:11678850
- Il13ra1 : no association, ISO PMID:10686479; ISO PMID:17392323
- Il15 : no association, ISO PMID:19133918
- Il16 : no association, ISO PMID:15784111
- Il17a : no association, ISO PMID:22312940
- Il17f : no association, ISO PMID:22312940; ISO PMID:22812194
- Il1rl1 : no association, ISO PMID:34741482; ISO PMID:34964571; ISO PMID:34977013
- Il4 : no association, ISO PMID:20524005
- Irf1 : no association, ISO PMID:11069564
- Lta : no association, ISO PMID:12530118
- Ltb4r1 (leukotriene B4 receptor 1): no association, ISO PMID:23167751
- Ltc4s : no association, ISO PMID:20128419; ISO PMID:28275397
- Nos2 : no association, ISO PMID:10673365; ISO PMID:16703578; ISO PMID:17177683
- Nos3 : no association, ISO PMID:10673365
- Npsr1 : no association, ISO PMID:15990798; ISO PMID:18340359
- Phf11d : no association, ISO PMID:19386584
- Prg2 : no association, IMP PMID:11067904
- Ptgdr : no association, ISO PMID:22182808
- Scgb3a2 : no association, ISO PMID:18201431
- Serpine1 : no association, ISO PMID:19604112
- Spink5 : no association, ISO PMID:15753894; ISO PMID:19534795
- Tbx21 : no association, ISO PMID:12938094
- Tgfb1 : no association, ISO PMID:19136038; ISO PMID:19533439
- Tlr3 : no association, ISO PMID:14987294
- Tlr4 : no association, ISO PMID:19159017
- Tlr9 : no association, ISO PMID:21324137
- Tnf : no association, ISO PMID:12530118
- Vdr : no association, ISO PMID:20124605; ISO PMID:21810276; ISO PMID:37407930
- Zpbp2 : no association, ISO PMID:22626592

Further genes annotated to more specific terms (34):
- Cacng6 (calcium channel, voltage-dependent, gamma subunit 6)
- Cdh17 (cadherin 17)
- Cxcl15 (C-X-C motif chemokine ligand 15)
- Fancc (Fanconi anemia, complementation group C)
- H2-Oa (histocompatibility 2, O region alpha locus)
- H2-T23 (histocompatibility 2, T region locus 23)
- Herc2 (HECT and RLD domain containing E3 ubiquitin protein ligase 2)
- Hlx (H2.0-like homeobox)
- Hspa1b (heat shock protein family A (Hsp70) member 1B)
- Ifngr2 (interferon gamma receptor 2)
- Il7r (interleukin 7 receptor)
- Lpcat1 (lysophosphatidylcholine acyltransferase 1)
- Lrrc3c (leucine rich repeat containing 3C)
- Nfkbia (nuclear factor of kappa light polypeptide gene enhancer in B cells inhibitor, alpha)
- Pgap3 (post-GPI attachment to proteins 3)
- Pkdcc (protein kinase domain containing, cytoplasmic)
- Postn (periostin, osteoblast specific factor)
- Ppia (peptidylprolyl isomerase A)
- Prkca (protein kinase C, alpha)
- Prkd1 (protein kinase D1)
- Ptger1 (prostaglandin E receptor 1 (subtype EP1))
- Ptger4 (prostaglandin E receptor 4 (subtype EP4))
- Ptgir (prostaglandin I receptor (IP))
- Ptgs1 (prostaglandin-endoperoxide synthase 1)
- Rcbtb1 (regulator of chromosome condensation (RCC1) and BTB (POZ) domain containing protein 1)
- Rora (RAR-related orphan receptor alpha)
- Sema3d (sema domain, immunoglobulin domain (Ig), short basic domain, secreted, (semaphorin) 3D)
- Stip1 (stress-induced phosphoprotein 1)
- Tap2 (transporter 2, ATP-binding cassette, sub-family B (MDR/TAP))
- Tenm3 (teneurin transmembrane protein 3)
- Trem1 (triggering receptor expressed on myeloid cells 1)
- Trpv2 (transient receptor potential cation channel, subfamily V, member 2)
- Trpv4 (transient receptor potential cation channel, subfamily V, member 4)
- Trpv5 (transient receptor potential cation channel, subfamily V, member 5)

Disease: asthma
A bronchial disease that is characterized by chronic inflammation and narrowing of the airways, which is caused by a combination of environmental and genetic factors. The disease has symptom recurring periods of wheezing (a whistling sound while breathing), has symptom chest tightness, has symptom shortness of breath, has symptom mucus production and has symptom coughing.
Identifier: DOID:2841
Synonyms: AS1; asthmas; bronchial asthma
Parent terms: is a respiratory allergy; is a bronchial disease; is a obstructive lung disease
Child terms with annotated genes: chronic asthma (107); acute asthma (7); Platelet-Activating Factor Acetylhydrolase Deficiency (1); neutrophilic asthma (3); Eosinophilic Asthma (5); Asthma and Nasal Polyps (1); steroid-resistant asthma (1)
